Organism: Homo sapiens
Source: Harmonizome dataset InterPro Predicted Protein Domain Annotations
Set type: protein domain
Association: protein-protein domain associations by sequence similarity to domain signatures
Measurement: association by computational motif search

Genes (31):
ARSA ENPP4 ALPI PIGO ALPP ARSF ARSH ARSL ARSK ARSJ ENPP1 SULF2 ENPP3 IDS ALPL PIGN ARSI ENPP6 ENPP7 SULF1 PIGG ARSD GNS ARSB ENPP5
ARSG ALPG GALNS STS SGSH ENPP2

Set: Alkaline-phosphatase-like, core domain
Link: https://www.ebi.ac.uk/interpro/entry/IPR017850
